Organism: Homo sapiens
Source: Rat Genome Database disease ontology annotations
Evidence codes: IAGP association of genotype and phenotype; IEP expression pattern; ISO sequence orthology

Genes annotated directly (9):
- AVP (arginine vasopressin): ISO PMID:17443128
- GRIN1 (glutamate ionotropic receptor NMDA type subunit 1): treatment, ISO PMID:23242725
- GRIN2A (glutamate ionotropic receptor NMDA type subunit 2A): treatment, ISO PMID:23242725
- GRIN2B (glutamate ionotropic receptor NMDA type subunit 2B): treatment, ISO PMID:23242725
- IL6 (interleukin 6): treatment, ISO PMID:37112606
- NGF (nerve growth factor): IEP PMID:8727238
- NTRK2 (neurotrophic receptor tyrosine kinase 2): treatment, ISO PMID:24899712
- TNF (tumor necrosis factor): treatment, ISO PMID:37112606
- TPH2 (tryptophan hydroxylase 2): treatment, IAGP PMID:30059533

Further genes annotated to more specific terms (23):
BAD, POMC, PNOC, CREB1, ARC, DBI, OPRM1, OPRK1, GRIA1, GFRA1, FOS, PER2, OPRD1, TRPV1, CARTPT, NR3C2, BDNF, FYN, SRC, GALR1, EGR1, GDNF, SLC1A2

Disease: opiate withdrawal syndrome
This disorder is defined by signs and symptoms related to abrupt or gradual stoppage of opiate use. The signs and symptoms include strong cravings, sweating, nausea, vomiting, irritation, anxiety, muscle pain, dilated pupils and insomnia.
Identifier: DOID:9004965
Synonyms: narcotic withdrawal syndrome; opiate withdrawal disorder; opioid withdrawal syndrome
Parent terms: is a withdrawal disorder; is a Narcotic-Related Disorders
Child terms with annotated genes: morphine withdrawal syndrome (25)
